Organism: Homo sapiens
Source: Gene Ontology annotations
Aspect: biological process
Evidence codes: IBA biological aspect of ancestor; IDA direct assay; IEA electronic annotation; IGI genetic interaction; IMP mutant phenotype; TAS traceable author statement

Genes annotated directly (30):
- BCS1L (BCS1 ubiquinol-cytochrome c reductase complex chaperone): involved in, IMP PMID:18628306
- CEP89 (centrosomal protein 89): involved in, IMP PMID:23575228
- CMC1 (C-X9-C motif containing 1): involved in, IMP PMID:28082314
- COA1 (cytochrome c oxidase assembly factor 1): involved in, IMP PMID:23260140; IBA
- COA3 (cytochrome c oxidase assembly factor 3): involved in, IMP PMID:23260140; IMP PMID:28082314; IEA; IBA
- COA4 (cytochrome c oxidase assembly factor 4 homolog): involved in, IEA; IBA
- COA5 (cytochrome c oxidase assembly factor 5): involved in, IBA
- COA6 (cytochrome c oxidase assembly factor 6): involved in, IMP PMID:24549041; IMP PMID:25959673; IMP PMID:26160915; IGI with UniProtKB:Q3E846 PMID:31851937
- COA7 (cytochrome c oxidase assembly factor 7): involved in, IMP PMID:24333015
- COA8 (cytochrome c oxidase assembly factor 8): involved in, IMP PMID:25175347; IDA PMID:30552096
- COX11 (cytochrome c oxidase copper chaperone COX11): involved in, IMP PMID:28082314; IDA PMID:35750769
- COX14 (cytochrome c oxidase assembly factor COX14): involved in, IMP PMID:22243966; TAS PMID:22356826; IMP PMID:28082314; IBA
- COX16 (cytochrome c oxidase assembly factor COX16): involved in, IMP PMID:29355485; IDA PMID:29381136; IBA
- COX17 (cytochrome c oxidase copper chaperone COX17): involved in, IMP PMID:19393246; IBA; IEA
- COX18 (cytochrome c oxidase assembly factor COX18): involved in, IMP PMID:28330871; IMP PMID:40830826; TAS; IBA
- COX19 (cytochrome c oxidase assembly factor COX19): involved in, IDA PMID:35750769; IBA
- COX20 (cytochrome c oxidase assembly factor COX20): involved in, IMP PMID:23125284; IMP PMID:24403053; IEA; IBA
- FASTKD3 (FASTK mitochondrial RNA regulator 3): involved in, IDA PMID:27789713
- PET100 (PET100 cytochrome c oxidase chaperone): involved in, IEA; IBA
- PET117 (PET117 cytochrome c oxidase chaperone): involved in, IDA PMID:28199844; IDA PMID:37247699; IBA
- PNKD (PNKD metallo-beta-lactamase domain containing): involved in, IDA PMID:28199844
- SCO1 (synthesis of cytochrome C oxidase 1): involved in, IMP PMID:15229189; IBA; IEA
- SCO2 (synthesis of cytochrome C oxidase 2): involved in, TAS PMID:10545952; IMP PMID:15229189; IBA; IEA
- SMIM20 (small integral membrane protein 20): involved in, IDA PMID:26321642; IEA; IBA
- STMP1 (short transmembrane mitochondrial protein 1): involved in, IMP PMID:35450818
- SURF1 (SURF1 cytochrome c oxidase assembly factor): involved in, IMP PMID:24027061; IBA; IEA
- TIMM21 (translocase of inner mitochondrial membrane 21): involved in, IMP PMID:23260140
- TMEM223 (transmembrane protein 223): involved in, IDA PMID:34969438
- UQCC5 (ubiquinol-cytochrome c reductase complex assembly factor 5): involved in, IDA PMID:34969438
- UQCC6 (ubiquinol-cytochrome c reductase complex assembly factor 6): involved in, IDA PMID:34969438

GO term: mitochondrial respiratory chain complex IV assembly
The aggregation, arrangement and bonding together of a set of components to form respiratory chain complex IV (also known as cytochrome c oxidase) in the mitochondrial inner membrane.
Identifier: GO:0033617
Synonyms: mitochondrial cytochrome c oxidase assembly; mitochondrial cytochrome c oxidase complex assembly
Parent terms: is a respiratory chain complex IV assembly; is a mitochondrial respiratory chain complex assembly
